# Six1 (sine oculis-related homeobox 1)

Organism: Mus musculus
Source: TransmiR v3, ChIP-seq

Level 1: binding at a predicted promoter (5):
mmu-mir-7025 mmu-mir-6236 mmu-mir-28a mmu-mir-6951 mmu-mir-101c

Level 2: binding at a promoter supported by high-throughput data (3):
mmu-mir-7225, mmu-mir-3075, mmu-mir-7013
